Organism: Saccharomyces cerevisiae S288C
Source: Gene Ontology annotations
Aspect: molecular function
Evidence codes: IMP mutant phenotype

Genes annotated directly (2):
- ADH6 (NADP-dependent alcohol dehydrogenase): enables, IMP PMID:16652391
- SFA1 (bifunctional alcohol dehydrogenase/S-(hydroxymethyl)glutathione dehydrogenase): enables, IMP PMID:16652391

GO term: hydroxymethylfurfural reductase (NADH) activity
Catalysis of the reaction: 5-hydroxymethylfurfural + NADH + H+ = 2,5-bis-hydroxymethylfuran + NAD+.
Identifier: GO:0033833
Parent terms: is a oxidoreductase activity, acting on the CH-OH group of donors, NAD or NADP as acceptor
